# microtubule-based process

Organism: Macaca mulatta
Source: Gene Ontology annotations
Aspect: biological process
Further genes annotated only to more specific terms: 673
Evidence codes: IBA biological aspect of ancestor; IEA electronic annotation

Any cellular process that depends upon or alters the microtubule cytoskeleton, that part of the cytoskeleton comprising microtubules and their associated proteins.

Genes annotated directly (1):
- KIFC3 (kinesin family member C3): involved in, IBA

Genes annotated directly: involved in, IEA (34):
- DYNLL1 (dynein light chain LC8-type 1)
- DNAH9 (dynein axonemal heavy chain 9)
- RSPH1 (radial spoke head component 1)
- TUBB6 (tubulin beta 6 class V)
- TUBA1A (tubulin alpha 1a)
- DNAL4 (dynein axonemal light chain 4)
- TUBB2B
- DYNLL2 (dynein light chain LC8-type 2)
- LOC707215 (tubulin alpha-3 chain)
- HTT (huntingtin)
- TUBA1B (tubulin alpha 1b)
- TUBB4B (tubulin beta 4B class IVb)
- TUBG2 (tubulin gamma 2)
- TUBG1 (tubulin gamma 1)
- TUBB4A (tubulin beta 4A class IVa)
- TUBD1 (tubulin delta 1)
- A0A1D5QZ85
- STK36 (serine/threonine kinase 36)
- TUBA3E (tubulin alpha 3e)
- TUBE1 (tubulin epsilon 1)
- TUBAL3 (tubulin alpha like 3)
- POC1B (POC1 centriolar protein B)
- KIFAP3 (kinesin associated protein 3)
- LOC710110 (tubulin alpha-1C chain)
- TUBB3 (tubulin beta 3 class III)
- NEFH (neurofilament heavy chain)
- TUBB (tubulin beta class I)
- PAFAH1B1 (platelet activating factor acetylhydrolase 1b regulatory subunit 1)
- TUBA4A (tubulin alpha 4a)
- TUBA8 (tubulin alpha 8)
- TUBB1 (tubulin beta 1 class VI)
- DNAJB13 (DnaJ heat shock protein family (Hsp40) member B13)
- MAP3K11 (mitogen-activated protein kinase kinase kinase 11)
- DCTN2 (dynactin subunit 2)

Identifier: GO:0007017
Parent terms: is a cellular process
Child terms with annotated genes: microtubule cytoskeleton organization (475); microtubule-based movement (327); microtubule organizing center organization (89); spindle elongation (7); spindle midzone assembly (9)
